Transcription factor: PRDM4 (PR/SET domain 4)
Species: Homo sapiens
Database: ChEA3 tissue library, prostate
Content: genes co-expressed with the factor in samples of this tissue

Co-expressed genes (299):
RCOR1, ZKSCAN2, SLC41A2, PANX1, SPRING1, EFL1, PITRM1, DHX32, MAP2K4, ZSCAN32, CNOT1, PATL1, STAM, ELF1, TP53BP2, SGPL1, PALB2, TRIM25, SYNJ1, SIRT1, CLTC, VEZF1, OXSR1, ZNF286A, KRT20,
EIF4G2, ARHGAP42, AREL1, CDV3, VEZT, AP2B1, ABHD3, WDR44, DSG2, SPIRE1, TES, RP2, PPTC7, GNA13, CASK, SERTAD2, FRS2, C21orf91, RNF111, RAET1L, MED13, GALNT4, TOMM34, ZBTB21, FHIP2A,
PAK2, TNFAIP1, MYO1B, SLC6A19, PIP4K2C, ASPHD2, MAX, ITGB1P1, BMS1P8, PAX9, TXNRD1, SHOC2, TXNL4B, TNFRSF21, ZXDB, YWHAZ, PGM2, CSNK2A2, FBXW10B, SQOR, TRAPPC10, MAP2K1, MED14, HECTD1, FBXO34,
ITGA2, CSNK2A1, MEX3C, TAX1BP1, NOP56P3, ABHD17B, NFYA, MFAP1, PPP4R4, SMG1P2, TRAF3, NFKB1, PRPS1P2, PLAGL2, CCNK, N4BP1, CDCP1, FBXO30, ZC3H12C, MYO5A, ADAM9, PPP1R10, PSMC1, ZNF184, TFG,
UTP3, PLS1, SLC16A9, CCDC6, ALOXE3, TSPAN3, DDX47, UTP20, AP1G1, TSG101, PSMD1, EID3, PDCD6IP, USP38, SERPINE3, USP32, STX3, POLR3B, SART3, CCDC93, DGKH, PGAM1P7, PRPF18, KDM5B, ZNF823,
BIRC3, FTLP14, RAMAC, GCLM, NOMO1, ATMIN, SCYL2, CBL, ZNF57, LIG4, TTC9, MTRF1L, LL22NC03-80A10.6, RP11-62J1.3, XRN2, FBXW11, VIPAS39, HIVEP2, TEAD1, PLCXD2, GAREM1, DYNLT3, CDYL, ZNF143, RP11-689E3.2,
RP11-385D13.1, OTUD4, YES1, CASP3, ALAS1, MET, SLK, LMO7, RP11-471L13.3, FAM169A, BRAP, TBK1, CMAS, BTBD10, ASB7, POLR2B, CH17-258A22.4, MYOF, VPS4B, IST1, KPNA4, ARCN1, CMTR2, CRY1, TDRD7,
RNMT, RP11-1319K7.1, RP11-195E2.2, TM2D2, ZNF134, HMOX1, ALCAM, DYNC1H1, CDH1, ABHD5, ZNF317, XPR1, MAPK6P3, HSDL1, ABTB2, PWP1, UBE2A, ZBTB39, TRIM16, SOCS6, SEC24B, ZSWIM6, RAB9A, RFX7, RNF4,
NCEH1, RIOK3, HDX, UTP25, PARP4, AQR, ZNF281, MYL12A, PDZD8, UBE4A, CD274, ZNF625-ZNF20, SHTN1, RP11-113K21.3, TRMT6, USP9X, GK, BMS1, BMAL2, GPAT3, SERPINB8, NRIP1, ZSCAN12P1, SCAF4, ARL14,
VPS35, DIP2B, LACTB, UGDH, ELK3, HEATR6, UBTD2, GBE1, IQGAP1, FICD, ERO1A, EIF4EBP2, PRDM10, WAPL, MYL12B, SENP1, TMOD3, NPC1, CLINT1, RNF34, ATP5MFP6, MED1, EHD4, FAM220A, LTV1,
CTNNA1, RP11-214K3.5, GLA, ZNF41, TBP, ZNF280C, MED21, MALL, ZBTB5, ARHGAP29, CH17-248H7.2, SUCLA2, RPL23AP55, RP11-555K2.1, LIPM, SLC15A4, ZBTB14, IFNA20P, PALS1, TBC1D23, NKRF, PRKCI, C3orf52, MAPK1IP1L, GCH1,
UBQLN1, ITCH, STX6, SEPTIN7P1, UBE2H, PJA1, SMCO2, JOSD1, SQSTM1, VCP, NUP153, ZNF805, RP11-640B6.1, ANKRD40, ARSJ, FAM241B, LASP1, SLC9A6, NARS1, HNRNPH2, PPP4R1, NMNAT2, PSMA3, ZPLD1
